Organism: Bos taurus
Source: Gene Ontology annotations
Aspect: biological process
Evidence codes: IEA electronic annotation; ISS sequence or structural similarity

Genes annotated directly (2):
- NUP93 (nucleoporin 93): involved in, ISS
- FXR1 (FMR1 autosomal homolog 1): involved in, IEA; ISS

Genes annotated directly: involved in, IEA (6):
RTN4, NDC1, NUP107, NUP98, NUP153, NUP205

GO term: nuclear pore complex assembly
The aggregation, arrangement and bonding together of a set of components to form a nuclear pore complex.
Identifier: GO:0051292
Synonyms: NPC assembly; nuclear pore assembly; nuclear pore biogenesis; nuclear pore biosynthesis; nuclear pore complex biogenesis; nuclear pore complex biosynthesis
Parent terms: is a nuclear pore organization; is a pore complex assembly
